Organism: Drosophila melanogaster
Source: Alliance of Genome Resources curated wild-type expression

Genes expressed here (114):
- if (inflated): (third instar larval stage, immunohistochemistry) PMID:25533344
- klar (klarsicht): (third instar larval stage, RNA in situ) PMID:10556085
- toy (twin of eyeless): (third instar larval stage, immunohistochemistry) PMID:19484263
- klg (klingon): (third instar larval stage, RNA in situ) PMID:9043060
- aop (anterior open): (third instar larval stage, immunohistochemistry) PMID:10079364
- rdx (roadkill): (third instar larval stage, in situ reporter) PMID:16740475; (third instar larval stage, RNA in situ) PMID:16740475
- sca (scabrous): (third instar larval stage, in situ reporter); (third instar larval stage, in situ reporter) PMID:8898233; 1 more
- lin-52 (lin-52): (third instar larval stage, immunohistochemistry) PMID:22178095
- oc (ocelliless): (third instar larval stage, in situ reporter) PMID:8575625
- Dref (DNA replication-related element factor): (wandering third instar larval stage, immunohistochemistry) PMID:11585906
- hbs (hibris): (third instar larval stage, RNA in situ) PMID:11684662; (third instar larval stage, immunohistochemistry) PMID:11684662; 1 more
- Appl (beta amyloid protein precursor-like): (third instar larval stage, RNA in situ) PMID:23178937; (third instar larval stage, immunohistochemistry) PMID:23178937
- bif (bifocal): (third instar larval stage, immunohistochemistry) PMID:9271427
- Fs (Follistatin): (third instar larval stage, RNA in situ) PMID:19241394
- vnd (ventral nervous system defective): (third instar larval stage, immunohistochemistry) PMID:21422076
- ato (atonal): (third instar larval stage, in situ reporter) PMID:9716538; (third instar larval stage, RNA in situ) PMID:9716538; 1 more
- dac (dachshund): (wandering third instar larval stage, immunohistochemistry) PMID:12231630
- sv (shaven): (larval stage, RNA in situ) PMID:9284046
- unk (unkempt): (larval stage, immunohistochemistry) PMID:25210733
- ey (eyeless): (wandering third instar larval stage, in situ reporter) PMID:10198632; (third instar larval stage, in situ reporter) PMID:23757412
- dom (domino): (third instar larval stage, immunohistochemistry) PMID:11262242
- CG31176 (uncharacterized protein): (third instar larval stage, transcript expression) PMID:17553483
- Orc1 (Origin recognition complex subunit 1): (third instar larval stage, immunohistochemistry) PMID:10228158
- Rbp6 (RNA-binding protein 6): (third instar larval stage, immunohistochemistry) PMID:23209605
- Delta (delta): (third instar larval stage, in situ reporter) PMID:10985385; (third instar larval stage, immunohistochemistry) PMID:8330521
- elav (embryonic lethal abnormal vision): (third instar larval stage, in situ reporter) PMID:18245337; (third instar larval stage, in situ reporter) PMID:8898233; 2 more
- Cul5 (Cullin 5): (third instar larval stage, immunohistochemistry) PMID:21869472
- Reph (Regulator of eph expression): (third instar larval stage, RNA in situ) PMID:22615969; (third instar larval stage, in situ reporter) PMID:22615969
- Itpr (Inositol 1,4,5,-trisphosphate receptor): (third instar larval stage, immunohistochemistry) PMID:7556937
- SoxN (SoxNeuro): (third instar larval stage, immunohistochemistry) PMID:11731252
- rho-5 (rhomboid-5): (third instar larval stage, RNA in situ) PMID:21439629
- Mkp3 (Mitogen-activated protein kinase phosphatase 3): (third instar larval stage, RNA in situ) PMID:12810595
- fred (friend of echinoid): (third instar larval stage, immunohistochemistry) PMID:19736327
- aos (argos): (third instar larval stage, immunohistochemistry) PMID:16954388
- Lip1 (Lipase 1): (third instar larval stage, transcript expression) PMID:17553483
- Pgant2 (Polypeptide N-Acetylgalactosaminyltransferase 2): (third instar larval stage, RNA in situ) PMID:16251381
- twit (target of wit): (third instar larval stage, RNA in situ) PMID:22467519
- Rala (Ras-like protein A): (wandering third instar larval stage, immunohistochemistry) PMID:21350007
- Dg (Dystroglycan): (third instar larval stage, immunohistochemistry) PMID:20463973
- Nup205 (Nucleoporin 205kD): (third instar larval stage, in situ reporter) PMID:18245337
- Fas2 (Fasciclin 2): (third instar larval stage, RNA in situ) PMID:19141676; (third instar larval stage, immunohistochemistry) PMID:19141676
- cv-2 (crossveinless 2): (third instar larval stage, in situ reporter) PMID:10952893
- tau (tau): (larval stage, immunohistochemistry) PMID:11578871
- Dlip3 (Dorsal interacting protein 3): (wandering third instar larval stage, immunohistochemistry) PMID:18761008; (third instar larval stage, immunohistochemistry) PMID:18761008
- Cul2 (Cullin 2): (third instar larval stage, in situ reporter) PMID:21869472
- wech (wech): (third instar larval stage, RNA in situ) PMID:18069688
- ed (echinoid): (third instar larval stage, immunohistochemistry) PMID:19736327; (third instar larval stage, immunohistochemistry) PMID:20110316
- gl (glass): (P-stage, immunohistochemistry) PMID:8187644; (third instar larval stage, in situ reporter) PMID:26952983; 1 more
- Tm1 (Tropomyosin 1): (pupal stage, in situ reporter) PMID:14636555
- Cpr49Ac (Cuticular protein 49Ac): (third instar larval stage, transcript expression) PMID:17553483
- Bgb (Big brother): (third instar larval stage, immunohistochemistry) PMID:11526071
- alpha-Cat (alpha Catenin): (third instar larval stage, immunohistochemistry) PMID:8501118
- nmo (nemo): (third instar larval stage, in situ reporter) PMID:18757943; (third instar larval stage, in situ reporter) PMID:8033204; 1 more
- sina (seven in absentia): (third instar larval stage, immunohistochemistry) PMID:2146028
- psq (pipsqueak): (larval stage, RNA in situ) PMID:8557044; (third instar larval stage, in situ reporter) PMID:8557044; 2 more
- kis (kismet): (third instar larval stage, immunohistochemistry) PMID:18832354
- pk (prickle): (third instar larval stage, RNA in situ) PMID:10485852
- klu (klumpfuss): (third instar larval stage, in situ reporter) PMID:9272953; (third instar larval stage, RNA in situ) PMID:9272953
- Egfr (Epidermal growth factor receptor): (third instar larval stage, immunohistochemistry) PMID:9882502
- Mnt (Mnt): (third instar larval stage, immunohistochemistry) PMID:16055719
- spg (sponge): (wandering third instar larval stage, immunohistochemistry) PMID:23747680
- Torsin (torsin): (adult stage, immunohistochemistry) PMID:16967506
- CycE (Cyclin E): (larval stage, immunohistochemistry) PMID:7588070
- svp (seven up): (larval stage, RNA in situ) PMID:2105166; (third instar larval stage, in situ reporter) PMID:2105166
- Ephrin (ephrin): (third instar larval stage, immunohistochemistry) PMID:22615969
- mars (mars): (third instar larval stage, RNA in situ) PMID:15261830
- caps (capricious): (third instar larval stage, in situ reporter) PMID:18350163
- Mmp2 (Matrix metalloproteinase 2): (third instar larval stage, RT-PCR) PMID:11967260; (third instar larval stage, RNA in situ) PMID:11967260
- Apc2 (Adenomatous polyposis coli 2): (third instar larval stage, immunohistochemistry) PMID:10473121
- rho (rhomboid): (third instar larval stage, RNA in situ) PMID:19949290
- dap (dacapo): (third instar larval stage, RNA in situ) PMID:11025208; (larval stage, RNA in situ) PMID:8980229; 1 more
- mthl8 (methuselah-like 8): (third instar larval stage, RNA in situ) PMID:22711569
- puc (puckered): (third instar larval stage, in situ reporter) PMID:12324941
- Eph (Eph receptor tyrosine kinase): (third instar larval stage, immunohistochemistry) PMID:22615969
- CG11382 (uncharacterized protein): (third instar larval stage, transcript expression) PMID:17553483
- E(spl)m2-BFM (Enhancer of split m2, Bearded family member): (third instar larval stage, RNA in situ) PMID:10072784
- mri (mrityu): (third instar larval stage, RNA in situ) PMID:17486548
- Cad86C (Cadherin 86C): (larval stage, RNA in situ) PMID:18539010
- Tom (Twin of m4): (third instar larval stage, RNA in situ) PMID:11044604; (third instar larval stage, northern) PMID:10662650
- pnt (pointed): (larval stage, RNA in situ) PMID:8047146; (third instar larval stage, in situ reporter) PMID:33253156
- hh (hedgehog): (wandering third instar larval stage, in situ reporter) PMID:1394430
- ben (bendless): (third instar larval stage, immunohistochemistry) PMID:24162658
- apt (apontic): (wandering third instar larval stage, immunohistochemistry) PMID:24979795
- Calx (Na/Ca-exchange protein): (adult stage, RNA in situ) PMID:10545508
- ase (asense): (third instar larval stage, RNA in situ) PMID:8491195
- so (sine oculis): (late third instar larval stage, RNA in situ) PMID:10751176; (third instar larval stage, immunohistochemistry) PMID:24009524
- Ten-m (Tenascin major): (wandering third instar larval stage, immunohistochemistry) PMID:9142491; (third instar larval stage, immunohistochemistry) PMID:17685476
- trn (tartan): (third instar larval stage, northern) PMID:8253267; (third instar larval stage, in situ reporter) PMID:18350163; 1 more
- sev (sevenless): (third instar larval stage, in situ reporter) PMID:9310338; (third instar larval stage, in situ reporter) PMID:11874922
- sbb (scribbler): (third instar larval stage, immunohistochemistry) PMID:10811916
- dnk (deoxyribonucleoside kinase): (wandering third instar larval stage, immunohistochemistry) PMID:16582629; (wandering third instar larval stage, RNA in situ) PMID:16582629
- 14-3-3zeta (14-3-3zeta): (third instar larval stage, RNA in situ) PMID:9159395; (third instar larval stage, immunohistochemistry) PMID:9159395
- bab1 (bric a brac 1): (wandering third instar larval stage, in situ reporter) PMID:12324949
- da (daughterless): (third instar larval stage, immunohistochemistry) PMID:18758436
- Rbfox1 (RNA-binding Fox protein 1): (third instar larval stage, immunohistochemistry) PMID:20226779; (third instar larval stage, in situ reporter) PMID:20226779
- eya (eyes absent): (wandering third instar larval stage, immunohistochemistry) PMID:12231630
- sdk (sidekick): (third instar larval stage, immunohistochemistry) PMID:29361567
- fipi (factor of interpulse interval): (third instar larval stage, transcript expression) PMID:17553483
- Jra (Jun-related antigen): (third instar larval stage, immunohistochemistry)
- hth (homothorax): (wandering third instar larval stage, immunohistochemistry) PMID:12231630
- bbg (big bang): (wandering third instar larval stage, in situ reporter) PMID:16423565; (wandering third instar larval stage, immunohistochemistry) PMID:16423565; 1 more
- E(spl)malpha-BFM (Enhancer of split malpha, Bearded family member): (third instar larval stage, RNA in situ) PMID:10072784; (third instar larval stage, RNA in situ) PMID:10603347
- dan (distal antenna): (early third instar larval stage, immunohistochemistry) PMID:17493605
- dlg1 (discs large 1): (third instar larval stage, immunohistochemistry) PMID:18501681
- Dp (DP transcription factor): (third instar larval stage, RNA in situ) PMID:8537434
- Lim3 (Lim3): (third instar larval stage, RNA in situ) PMID:20040493
- Traf6 (TNF-receptor-associated factor 6): (third instar larval stage, immunohistochemistry) PMID:24162658
- glob1 (globin 1): (third instar larval stage, immunohistochemistry) PMID:26426154
- kek1 (kekkon 1): (third instar larval stage, in situ reporter) PMID:12900463; (larval stage, in situ reporter) PMID:8812109
- E(spl)mdelta-HLH (Enhancer of split mdelta, helix-loop-helix): (wandering third instar larval stage, immunohistochemistry) PMID:9310338
- danr (distal antenna-related): (early third instar larval stage, immunohistochemistry) PMID:17493605
- gogo (golden goal): (third instar larval stage, RNA in situ) PMID:18341990
- RapGAP1 (Rap GTPase activating protein 1): (larval stage, immunohistochemistry) PMID:9356476
- dos (daughter of sevenless): (third instar larval stage, immunohistochemistry) PMID:8681385

Further genes annotated to more specific terms (19):
Sec15, Srrm1, stan, CadN, mbl, ro, lz, Acn, sens, Kr, seq, salm, nerfin-1, kuz, eEF2, Rab11, Larp7, boss, Ret

Structure: eye disc posterior to the morphogenetic furrow
Portion of the eye disc which is posterior to the morphogenetic furrow. It contains developing ommatidial clusters whose maturity increases with distance posterior to the furrow.
Identifier: FBbt:00007143
Parent terms: is a portion of tissue; part of eye disc
Child terms with annotated genes: ommatidial precursor cluster (40)
